Organism: Homo sapiens
Source: DisGeNET, all sources
Class: Disease or Syndrome

Score 0.3 or more (2):
- WAS (WASP actin nucleation promoting factor)
- WIPF1 (WAS/WASL interacting protein family member 1)

Score 0.1 to 0.3 (2):
- FOXP3 (forkhead box P3)
- ACTB (actin beta)

Score below 0.1, mostly text-mined (91):
- SPN (sialophorin)
- ACTR2 (actin related protein 2)
- ANGPTL2 (angiopoietin like 2)
- AICDA (activation induced cytidine deaminase)
- ADA (adenosine deaminase)
- FUT1 (fucosyltransferase 1 (H blood group))
- TIMP1 (TIMP metallopeptidase inhibitor 1)
- CD34 (CD34 molecule)
- IL2 (interleukin 2)
- WASF1 (WASP family member 1)
- NOL3 (nucleolar protein 3)
- BTK (Bruton tyrosine kinase)
- CD19 (CD19 molecule)
- CD28 (CD28 molecule)
- CDC42 (cell division cycle 42)
- G6PD (glucose-6-phosphate dehydrogenase)
- TBC1D25 (TBC1 domain family member 25)
- OTC (ornithine transcarbamylase)
- WASL (WASP like actin nucleation promoting factor)
- TBX21 (T-box transcription factor 21)
- DOCK8 (dedicator of cytokinesis 8)
- FAS (Fas cell surface death receptor)
- AR (androgen receptor)
- BCL6 (BCL6 transcription repressor)
- C4BPA (complement component 4 binding protein alpha)
- CA2 (carbonic anhydrase 2)
- SLC25A20 (solute carrier family 25 member 20)
- CAST (calpastatin)
- CASP3 (caspase 3)
- CD27 (CD27 molecule)
- CD40LG (CD40 ligand)
- CD69 (CD69 molecule)
- COX8A (cytochrome c oxidase subunit 8A)
- CR2 (complement C3d receptor 2)
- CSF1 (colony stimulating factor 1)
- CSF2 (colony stimulating factor 2)
- ELANE (elastase, neutrophil expressed)
- CTTN (cortactin)
- FBN1 (fibrillin 1)
- FCER2 (Fc epsilon receptor II)
- FCGR2B (Fc gamma receptor IIb)
- FLNA (filamin A)
- GFI1 (growth factor independent 1 transcriptional repressor)
- NCKAP1L (NCK associated protein 1 like)
- IGHG3 (immunoglobulin heavy constant gamma 3 (G3m marker))
- IL2RA (interleukin 2 receptor subunit alpha)
- IL2RG (interleukin 2 receptor subunit gamma)
- IL4 (interleukin 4)
- IL6 (interleukin 6)
- ISG20 (interferon stimulated exonuclease gene 20)
- ITGB3 (integrin subunit beta 3)
- LIG4 (DNA ligase 4)
- LY6E (lymphocyte antigen 6 family member E)
- NCK1 (NCK adaptor protein 1)
- NFATC1 (nuclear factor of activated T cells 1)
- NFATC2 (nuclear factor of activated T cells 2)
- PFN1 (profilin 1)
- PGK1 (phosphoglycerate kinase 1)
- PKD2 (polycystin 2, transient receptor potential cation channel)
- PPARG (peroxisome proliferator activated receptor gamma)
- PSMA7 (proteasome 20S subunit alpha 7)
- PTK2 (protein tyrosine kinase 2)
- RAC2 (Rac family small GTPase 2)
- RAG1 (recombination activating 1)
- ATXN2 (ataxin 2)
- CXCL12 (C-X-C motif chemokine ligand 12)
- SYP (synaptophysin)
- TRBV20OR9-2 (T cell receptor beta variable 20/OR9-2 (non-functional))
- TFE3 (transcription factor binding to IGHM enhancer 3)
- THPO (thrombopoietin)
- USF2 (upstream transcription factor 2, c-fos interacting)
- ZNF182 (zinc finger protein 182)
- CXCR4 (C-X-C motif chemokine receptor 4)
- UBL4A (ubiquitin like 4A)
- BCAR1 (BCAR1 scaffold protein, Cas family member)
- ARPC1B (actin related protein 2/3 complex subunit 1B)
- ACTR3 (actin related protein 3)
- HAX1 (HCLS1 associated protein X-1)
- CIB1 (calcium and integrin binding 1)
- TNFSF13B (TNF superfamily member 13b)
- WASF3 (WASP family member 3)
- CCNDBP1 (cyclin D1 binding protein 1)
- ICOS (inducible T cell costimulator)
- NELFCD (negative elongation factor complex member C/D)
- NCKIPSD (NCK interacting protein with SH3 domain)
- QRSL1 (glutaminyl-tRNA amidotransferase subunit QRSL1)
- INTS8 (integrator complex subunit 8)
- VPS35 (VPS35 retromer complex component)
- MIB1 (MIB E3 ubiquitin protein ligase 1)
- G6PC3 (glucose-6-phosphatase catalytic subunit 3)
- WIPF2 (WAS/WASL interacting protein family member 2)

Disease: Wiskott-Aldrich Syndrome
UMLS: C0043194
